Organism: Homo sapiens
Source: Harmonizome dataset GWASdb SNP-Phenotype Associations
Set type: phenotype
Association: gene-phenotype associations by manual GWAS curation
Measurement: genetic association by data aggregation from genome-wide association and other genetic association studies

Genes (99):
- LOXL1 (lysyl oxidase like 1)
- ATOH7 (atonal bHLH transcription factor 7)
- CDKN2B-AS1 (CDKN2B and CDKN2A antisense cis and trans regulatory RNA 1)
- CDKN2B (cyclin dependent kinase inhibitor 2B)
- LOC100506532 (uncharacterized LOC100506532)
- COL5A1 (collagen type V alpha 1 chain)
- COL8A2 (collagen type VIII alpha 2 chain)
- RERE (arginine-glutamic acid dipeptide repeats)
- SRBD1 (S1 RNA binding domain 1)
- ADPRS (ADP-ribosylserine hydrolase)
- ADAMTSL1 (ADAMTS like 1)
- FNDC3B (fibronectin type III domain containing 3B)
- DCLK3 (doublecortin like kinase 3)
- AKAP6 (A-kinase anchoring protein 6)
- IDO2 (indoleamine 2,3-dioxygenase 2)
- FAM53B (family with sequence similarity 53 member B)
- TRAPPC3 (trafficking protein particle complex subunit 3)
- ABRAXAS2 (abraxas 2, BRISC complex subunit)
- LINC00290 (long independently transcribed non-coding RNA 290)
- CDKN2A (cyclin dependent kinase inhibitor 2A)
- RASGRF2 (Ras protein specific guanine nucleotide releasing factor 2)
- SDK1 (sidekick cell adhesion molecule 1)
- PIAS2 (protein inhibitor of activated STAT 2)
- TMCO1 (transmembrane and coiled-coil domains 1)
- PTGER3 (prostaglandin E receptor 3)
- GAS7 (growth arrest specific 7)
- EBF4 (EBF transcription factor 4)
- FAT3 (FAT atypical cadherin 3)
- PKHD1 (PKHD1 ciliary IPT domain containing fibrocystin/polyductin)
- NEDD9 (neural precursor cell expressed, developmentally down-regulated 9)
- PDE7B (phosphodiesterase 7B)
- SLC30A8 (solute carrier family 30 member 8)
- PLEKHA7 (pleckstrin homology domain containing A7)
- LRRC4C (leucine rich repeat containing 4C)
- CSF1R (colony stimulating factor 1 receptor)
- BMPR1A (bone morphogenetic protein receptor type 1A)
- RBFOX1 (RNA binding fox-1 homolog 1)
- FOXP1 (forkhead box P1)
- LOC100147773
- SATB1 (SATB homeobox 1)
- AFAP1 (actin filament associated protein 1)
- COL11A1 (collagen type XI alpha 1 chain)
- CRMP1 (collapsin response mediator protein 1)
- CAV2 (caveolin 2)
- DCLK1 (doublecortin like kinase 1)
- CHEK2 (checkpoint kinase 2)
- BCAS3 (BCAS3 microtubule associated cell migration factor)
- ADAMTS16 (ADAM metallopeptidase with thrombospondin type 1 motif 16)
- SDR9C7 (short chain dehydrogenase/reductase family 9C member 7)
- TXNRD2 (thioredoxin reductase 2)
- ATP8B5P (ATPase phospholipid transporting 8B5, pseudogene)
- ARID3A (AT-rich interaction domain 3A)
- CADPS (calcium dependent secretion activator)
- PRKCH (protein kinase C eta)
- ZNF827 (zinc finger protein 827)
- ITPKB (inositol-trisphosphate 3-kinase B)
- TNKS (tankyrase)
- LOC643339 (uncharacterized LOC643339)
- SIX6 (SIX homeobox 6)
- PTPRD (protein tyrosine phosphatase receptor type D)
- PPARGC1A (PPARG coactivator 1 alpha)
- CDH2 (cadherin 2)
- PDE4D (phosphodiesterase 4D)
- RGS6 (regulator of G protein signaling 6)
- PLB1 (phospholipase B1)
- CPB1 (carboxypeptidase B1)
- UBR7 (ubiquitin protein ligase E3 component n-recognin 7)
- ANKRD44 (ankyrin repeat domain 44)
- MLLT3 (MLLT3 super elongation complex subunit)
- SLC6A5 (solute carrier family 6 member 5)
- FOCAD (focadhesin)
- RCAN2 (regulator of calcineurin 2)
- WDR82 (WD repeat domain 82)
- TAF15 (TATA-box binding protein associated factor 15)
- FAM169BP (family with sequence similarity 169 member B, pseudogene)
- DSTYK (dual serine/threonine and tyrosine protein kinase)
- RPSAP52 (ribosomal protein SA pseudogene 52)
- PPFIBP2 (PPFIB scaffold protein 2)
- NPAS3 (neuronal PAS domain protein 3)
- PARD3B (par-3 family cell polarity regulator beta)
- MTAP (methylthioadenosine phosphorylase)
- ZDHHC2 (zDHHC palmitoyltransferase 2)
- MAML2 (mastermind like transcriptional coactivator 2)
- SOD2 (superoxide dismutase 2)
- BABAM2 (BRISC and BRCA1 A complex member 2)
- NWD2 (NACHT and WD repeat domain containing 2)
- TMTC2 (transmembrane O-mannosyltransferase targeting cadherins 2)
- CDH13 (cadherin 13)
- LOC729911
- BBS9 (Bardet-Biedl syndrome 9)
- HS6ST3 (heparan sulfate 6-O-sulfotransferase 3)
- PXDNL (peroxidasin like)
- CSMD1 (CUB and Sushi multiple domains 1)
- MARCHF1 (membrane associated ring-CH-type finger 1)
- ZSWIM3 (zinc finger SWIM-type containing 3)
- DNTTIP1 (deoxynucleotidyltransferase terminal interacting protein 1)
- GFAP (glial fibrillary acidic protein)
- AP1S3 (adaptor related protein complex 1 subunit sigma 3)
- NTRK2 (neurotrophic receptor tyrosine kinase 2)

Gene set: glaucoma
An ocular disease, occurring in many forms, having as its primary characteristics an unstable or a sustained increase in the intraocular pressure which the eye cannot withstand without damage to its structure or impairment of its function. The consequences of the increased pressure may be manifested in a variety of symptoms, depending upon type and severity, such as excavation of the optic disk, hardness of the eyeball, corneal anesthesia, reduced visual acuity, seeing of colored halos around lights, disturbed dark adaptation, visual field defects, and headaches. (Dictionary of Visual Science, 4th ed). Increased pressure in the eyeball due to obstruction of the outflow of aqueous humor. (Experimental Factor Ontology, EFO_0000516)
Link: http://jjwanglab.org/gwasdb/gwasdb2/gwasdb2/go_trait/HP:0000501
